Gene list: SLC6A3
Species: Homo sapiens
Database: Harmonizome dataset Pathway Commons Protein-Protein Interactions
Description: solute carrier family 6 (neurotransmitter transporter), member 3. This gene encodes a dopamine transporter which is a member of the sodium- and chloride-dependent neurotransmitter transporter family. The 3' UTR of this gene contains a 40 bp tandem repeat, referred to as a variable number tandem repeat or VNTR, which can be present in 3 to 11 copies. Variation in the number of repeats is associated with idiopathic epilepsy, attention-deficit hyperactivity disorder, dependence on alcohol and cocaine, susceptibility to Parkinson disease and protection against nicotine dependence.[provided by RefSeq, Nov 2009] (NCBI Entrez Gene Database, 6531)
Link: http://www.ncbi.nlm.nih.gov/gene/6531
Set type: interacting protein
Association: protein-protein associations from low-throughput or high-throughput protein-protein interaction data
Measurement: association by data aggregation

Genes (42):
TUBA1B, AKAP9, CAMK2D, STX12, TPPP, STX3, NDUFV2, GPR37, NEDD4, VAMP3, ACTN2, GRIN1, VTI1B, GRIN2C, TGFB1I1, PICK1, EPN1, EPS15, VAMP2, SNAP29, VAMP1, STX7, DRD2, DLG4, SYN1,
PRKN, CAMK2B, SNCA, TUBB1, SNTA1, GRIN2D, CAMK2A, RACK1, CAMK2G, SNAP25, NEFL, SNAP23, VAMP8, STX1A, UBC, GRIN2B, GRIN2A
